Organism: Homo sapiens
Source: Orphanet rare diseases and associated genes

Associated genes (1):
- GNS (glucosamine (N-acetyl)-6-sulfatase): disease-causing germline mutation(s) (loss of function), PMID:12573255 PMID:17998446

Disease: Sanfilippo syndrome type D
Identifier: ORPHA:79272
Parent terms: is a Mucopolysaccharidosis type 3
